# tumor necrosis factor receptor superfamily binding

Organism: Gallus gallus
Source: Gene Ontology annotations
Aspect: molecular function
Evidence codes: IEA electronic annotation

Binding to a member of the tumor necrosis factor receptor superfamily.

Genes annotated directly: enables, IEA (5):
FADD, TNFSF11, TRAF2, ADAM8, TNFSF10

Further genes annotated to more specific terms (20):
TNFSF15 SIVA1 TNFSF8 TRAF3 TRAF5 TRAF4 BRE FASLG TMBIM1 EDA A0A3Q2TUG5 LOC107053928 FEM1B DAB2IP TRAF1 TNFSF13B TRIM37 STAT1 CD40LG TRAF6

Identifier: GO:0032813
Synonyms: TNF receptor superfamily binding
Parent terms: is a cytokine receptor binding
Child terms with annotated genes: death receptor binding (4); tumor necrosis factor receptor binding (20); CD40 receptor binding (2); CD27 receptor binding (1)
